Organism: Homo sapiens
Source: MSigDB 2026.2.Hs, Human Phenotype Ontology

Members (9):
CCDC39, CCDC40, DNAH1, IKZF2, LRRC56, ODAD1, SCN9A, SDHD, SREBF1

Set: HP_ABNORMAL_NASAL_MUCUS_SECRETION
Abnormal nasal mucus secretion. Any deviation from the normal quantity of secretion of nasal mucus, a thick viscous liquid produced by the mucous membranes of the nose. []
Exact source: HP:0031416
